TICLOPIDINE
Homo sapiens, DGIdb

Targets (13):
- CYP1A2 (cytochrome P450 family 1 subfamily A member 2): DTC
- CYP2C19 (cytochrome P450 family 2 subfamily C member 19): DTC
- CYP2B6 (cytochrome P450 family 2 subfamily B member 6): inhibitor; GuideToPharmacology, PharmGKB
- HLA-A (major histocompatibility complex, class I, A): PharmGKB
- P2RY12 (purinergic receptor P2Y12): PharmGKB, TEND, TdgClinicalTrial
- HLA-C (major histocompatibility complex, class I, C): PharmGKB
- HLA-B (major histocompatibility complex, class I, B): PharmGKB
- PTAFR (platelet activating factor receptor): TTD
- CYP3A4 (cytochrome P450 family 3 subfamily A member 4): DTC
- HLA-DRB1 (major histocompatibility complex, class II, DR beta 1): PharmGKB
- CYP2C9 (cytochrome P450 family 2 subfamily C member 9): DTC
- HLA-DQB1 (major histocompatibility complex, class II, DQ beta 1): PharmGKB
- CYP2D6 (cytochrome P450 family 2 subfamily D member 6 (gene/pseudogene)): DTC
